absent inner ear vestibule
Mus musculus, Mouse Genome Informatics, Mammalian Phenotype annotations of single-gene genotypes

absence of the cavity between the semicircular canals and the cochlea of the inner ear

Identifier: MP:0004314
Parent terms: is a abnormal inner ear vestibule morphology

Genes whose perturbation gives this phenotype (5):
- Eya1 (EYA transcriptional coactivator and phosphatase 1): Eya1<tm1Rilm>/Eya1<tm1Rilm> PMID:16916509
- Foxi1 (forkhead box I1): Foxi1<tm1Sven>/Foxi1<tm1Sven> PMID:9843211
- Hmx3 (H6 homeobox 3): Hmx3<tm1Ebo>/Hmx3<tm1Ebo> PMID:9389661
- Six1 (sine oculis-related homeobox 1): Six1<tm1Kwk>/Six1<tm1Kwk> PMID:14695375
- Tbx1 (T-box 1): Tbx1<tm1Pa>/Tbx1<tm1Pa> PMID:15652707; Tbx1<tm1Bld>/Tbx1<tm1Bld> PMID:12913075
